# Rickets MP:0003116

Organism: Mus musculus
Source: Enrichr library MGI Mammalian Phenotype Level 4 2024
Set type: genes associated with a phenotype
Resource: http://www.informatics.jax.org/

Genes (9):
Casr Cyp27b1 Dmp1 GULOP Phex Sik3 Snx10 Tcirg1 Vdr
